GO term: uracil transmembrane transporter activity
Species: Homo sapiens
Database: Gene Ontology annotations
Description: Enables the transfer of uracil, 2,4-dioxopyrimidine, from one side of a membrane to the other.
Identifier: GO:0015210
Parent terms: is a pyrimidine nucleobase transmembrane transporter activity
Aspect: molecular function
Evidence codes: IDA direct assay

Genes annotated directly (3):
- SLC29A3 (solute carrier family 29 member 3): enables, IDA PMID:19164483
- SLC29A2 (solute carrier family 29 member 2): enables, IDA PMID:21795683
- SLC29A1 (solute carrier family 29 member 1 (Augustine blood group)): enables, IDA PMID:21795683
